# infantile parkinsonism-dystonia 2

Organism: Rattus norvegicus
Source: Alliance of Genome Resources disease annotations
Evidence codes: IEA electronic annotation

A movement disease characterized by parkinsonism, dystonia, poor fine motor skills, and autonomic dysfunction including abnormal sweating, cold extremities, and poor sleep that has material basis in homozygous mutation in the SLC18A2 gene on chromosome 10q25.3.

Associated genes (1):
- Slc18a2 (solute carrier family 18 member A2): implicated via orthology, IEA based on SLC18A2 (Hsa)

Identifier: DOID:0070490
Synonyms: brain dopamine-serotonin vesicular transport disease; brain monoamine vesicular transport disease; PKDYS2; SLC18A2-RELATED CONDITION
Parent terms: is a autosomal recessive disease; is a dopamine transporter deficiency syndrome
